PHF6 (PHD finger protein 6)
Homo sapiens, ChIP-Atlas target genes

Method: ChIP-seq peaks within 1 kb of the transcription start site, averaged over public experiments; at most 1,000 genes are listed

Genes ranked by mean peak score (1000):
RABEP1, HOXA4, BPTF, BRSK1, KANSL1, AXIN2, RNF187, UBE2Q1, DRC4, DBNDD1, VEZF1, STRBP, MEIS3, KDM3B, FNDC3B, NUDT3, PTPRF, ST3GAL5, CYTH3, MAP2K4, KLHL5, WSB2, BRPF3, XPO7, QDPR,
INO80D, CSNK1G3, PPP1R9A, PREPL, CAMKMT, PELI1, AKT3, SCRN1, PHF10, MIOS, ROM1, EML3, MIER2, PHF19, KMT2A, FHL3, ASAP1, FAM107B, LIN9, HMGB1, URGCP-MRPS24, URGCP, MRPL28, GNB5, MAP3K1,
HOMER2, P3H2, LACTB, LRRC37A3, WIZ, SP1, SNX16, RNF216, RHBDD1, IRS1, SNX10, SIPA1L1, CDON, SLC12A9, EPHB4, NHSL3, CRPPA, LGR4, BCL3, LTBP3, CAPN1, TNPO1, TLK1, RAC1, ZBTB4,
DOCK3, PHC1, KCTD3, TCF24, IGF2R, ZNF319, USB1, TOP2B, CDCA7, AKAP11, SORT1, SLC45A4, ST8SIA6, ITGB1, RASSF8, MALT1, ATP13A3, TMEM150C, DST, BEND6, RASL10B, ROCK2, NATD1, PDP1, LRFN1,
PRELID3A, ENAH, FANK1, CSF1, SLC35B2, MYO5A, FCHO2, PALS2, PRDM10, ATP8B2, ZDHHC2, RELT, KIF1B, TTC39A, MIDEAS, FAXC, DTNB, CERS4, ZFAND3, TMEM268, PALM, ZFAND6, STAT5B, SOCS5, GSDME,
GRINA, ZMYM4, NT5M, OSBPL5, MTA1, NUDT4B, ZBTB42, FIGNL2, FAM171A2, CDC42BPA, SANBR, PLEKHF2, INTS15, MOV10, IGFBP4, RDX, CLIP2, GTF2IRD1, CAMK1D, ME2, LITAF, H3-3A, GPR161, ADAP1, NRBP1,
KLHL23, OSBPL1A, FOXN3, PHF21A, IGDCC3, FLNC, HYCC1, BEND7, GDF11, CYP27C1, SLC29A4, ARRB1, TMEM170B, USP3, SLC22A23, MAGI3, DOCK7, TMEM229B, BMP1, SHF, WRN, PURG, SMAGP, SFT2D3, GPR137,
BAD, LINC02210-CRHR1, FMNL1, RAPGEF5, CPE, PLEKHA2, FGFBP3, B3GLCT, DENND10, SPRED1, NKAIN1, TMTC4, RESF1, USP13, UBTD2, ELAPOR2, EIF3B, C7orf25, RDH14, COL27A1, HIP1, ZNF280D, PPP4R1, QTMAN, GNB4,
ANKS6, MAP1B, COLGALT2, ADD1, TAF10, SGK3, PDE4A, SPSB1, ZBTB7A, KDELR2, FAM20B, CDKN1B, TMEM131, TIRAP, USF3, SH3PXD2A, KCTD1, MAP3K6, ABCB10, PPP1R12C, PLEKHH1, NBPF1, LMO4, USP6NL, RCN2,
PCED1B, LRRFIP1, INPP4A, AMIGO2, TRAM2, DCTD, WWP1, TTYH1, TMEM54, TBXAS1, HIPK2, SF1, TCF7, TBL1XR1, SLC45A3, PEAK1, LIMS1, HMG20A, SKIL, RAB4A, NFATC1, DCUN1D1, SEL1L3, FOXN4, MAPKAPK2,
MFSD6, MIB1, SDK1, ELMOD1, CAMK2D, ATP11B, TSKU, SMO, RAB11FIP4, ESRRA, LONRF2, RND2, MEMO1, GTF2IRD2B, TMEM221, HDAC7, YAP1, MTURN, ADAM11, ACTB, CYRIB, ENTPD4, ADCK2, TNK2, OSGIN2,
NFIC, IGSF3, ARHGAP10, SPDYE14, SPDYE10, PTOV1, MYO18A, CCDC102A, SLK, CYLD, SIK3, SCN1B, CACHD1, ADAM23, EIF4G3, DHRS13, BAIAP2, SYNM, TTC9, TSPAN3, SENP6, ZNF821, ZFYVE9, TET2, NFYB,
DIS3L, KATNBL1, CDH24, HOXA13, TLK2, SKIDA1, PLEKHG5, RAB3IP, GGACT, AVEN, SACS, BRD10, KDM4B, KAT2B, RILPL1, MIER3, HSPG2, RADIL, TCP11L2, ZNF511, TUBGCP2, GKAP1, GATAD1, SMARCD2, SCAI,
TLCD4-RWDD3, TLCD4, METTL24, WWC1, VPS54, STIM2, SMURF2, LSM11, LAMC3, GJB2, TSNARE1, TCF3, PANK3, LEMD2, CD276, CCSER1, PTPRJ, PRDM2, FGF20, DAP, NUDT4, KLF5, CYS1, HDGF, TP53INP1,
SOS1, HSP90AA1, UBN2, ICA1, LPGAT1, KLHL25, VPS37D, IRF1, FKBP8, MTMR10, LPIN2, BRD7, USF2, NSMAF, TMEM37, TBC1D14, MSX1, SUN1, RAB15, P3H3, ZNF12, RAPGEF2, MATN2, KAT6B, ANKRD12,
POGLUT3, DENND2A, WDTC1, ELK4, BMP6, ZSWIM7, TTC19, LRP4, GALNT1, EPS15, ARHGEF28, TDRD3, HRK, REPS1, PDE7A, TMEM178A, PIANP, AKT2, AKAP7, EGFL7, TMCC2, MACO1, CISD3, CACNA2D2, POU2F1,
LRRC4B, ARHGAP12, SRF, PLEKHA7, TSPAN14, PROS1, PRKCZ, PAK2, NRF1, FAM171A1, STAG1, NUAK1, EXOSC6, PDCD7, FBN3, CASTOR2, PFN2, HNRNPF, ERRFI1, RHOQ, RHOB, ATP6V1E2, ITGAV, FAM117A, LTBP1,
AKAP5, PLEKHA1, ZBTB44, ZBTB47, TSPAN18, PXK, MPP3, DUSP2, ATP10A, SRSF12, CCNJL, LRFN3, CACFD1, SLC30A4, PRKCQ, E2F3, CSK, MACROH2A2, GALNT2, C12orf75, MSI2, MPPE1, SLC71A3P, CPOX, GRM4,
GLCCI1, STK25, EML1, CAP2, PRXL2C, ELAC1, ARHGAP35, TARBP1, LRIG1, ZYG11B, TRAM1, SOBP, PNRC1, DSP, C1GALT1, SLC39A10, CALM2, ZC3H7A, ATP2A2, TESK1, FAM169A, EML6, THPO, CHRD, HOXA11,
FZD2, YBX3, SPTBN1, LRRC37B, SNX25, EIF2AK3, ZBTB18, IMPDH1, CHPT1, RUFY3, FBXL3, RUFY1, MARK1, HIP1R, ENDOD1, CPNE2, ADNP2, SLTM, KIAA1958, FBXL17, HSDL2-AS1, ALDH5A1, ZNF783, PALM3, MISP3,
E2F5, UBTF, TUB, PSEN2, ZSWIM5, ST3GAL4, R3HDM2, ARHGEF1, SH3D19, BMP2K, VAPA, DENND3, CCSER2, AKAP13, SYT7, NAB1, MXI1, ZNF768, SIAH2, PTPN21, LYN, EEA1, GRAMD1A, FAM131C, LMO1,
HTR1D, GLIS2, FBXO30, ECI2, ZDHHC23, TMEM44, RHOC, PRSS23, NT5DC2, ITPRIPL2, C17orf113, ZNF219, TMEM253, ACSL1, VASH1, PIK3CA, LRRC8D, GNG4, RNF182, CKAP4, RBPMS, GAN, SPRY1, PIEZO1, KCNMB4,
TBC1D8, TMEM117, TBC1D30, SHANK1, SERTAD4, RP9, CNIH1, TGFB1, ARFGEF3, SOWAHC, SEPTIN10, FMNL2, CMIP, SMAD4, RASGRP2, KNDC1, AMZ2, TJP2, CPSF6, CCDC138, KIF21B, DPY19L4, ZDHHC21, MSI1, LDLRAD3,
ZNRF1, MBOAT2, MRAS, CRYL1, SOWAHA, LYSMD2, SLC71A2, MAPK8, PATJ, KLHL36, PRKAR2B, GNG10, SOCS7, NFKBIZ, HIPK1, ZNF652, RAVER2, IDH2, EBF1, DLK2, ASB13, TP53I11, SSBP3, RBAK-RBAKDN, RBAK,
DENND2B, WHAMM, RGPD6, PRRT4, PRKAR1A, CLSTN1, CDK6, BCAR3, ACSF3, STX3, SLC44A3, JAK1, ARSB, VPS26B, TEX9, RFX7, PXYLP1, NCAPD3, KLHL2, ADAM10, BMAL2, TUBB6, SIMC1, SEMA3F, PRKCE,
MAP3K20, ATXN7, TLCD5, NIN, ZBTB38, ZBTB20, KCNJ12, PRRC2B, SLC4A3, SAP30, SAC3D1, MYO1B, TNRC6A, MTHFD2L, LIMS2, DMWD, BAG3, JRK, BLVRA, MKRN1, CDR2L, CABP1, ACTR1B, ZNF48, SCARA3,
PKD2, CENPV, TPM4, SLC16A10, LMO7, TWIST1, SMAD9, FAM53B, C2CD4A, AFF1, BRAF, SEPTIN7, PHC2, FECH, FBXL19, EMILIN2, CAPRIN2, ACVR1, WASF3, TXNDC16, TMEM92, RRAGD, NCK2, GPR137C, GAS6,
EGLN1, SSX2IP, MARCHF6, BCL2, ECE1, UBP1, KSR1, PSME4, CDV3, ACYP2, SPIN1, RAD54L2, FDX1, ECPAS, TYRO3, CACNA2D1, TMEM64, RCOR1, PIP5K1C, PDIA6, MAN2A2, ERMP1, VPS4A, COPRS, TRIM44,
SLC30A3, MAFK, FMNL3, SRD5A3, OAF, MFAP3L, LRRC10B, CPLX1, ATPAF1, ARHGEF7, RASA2, FLT4, EHD4, WDR1, PLEKHO1, MGAT5B, B4GALNT3, LRRC73, HYI, RB1, NBEA, VWA8, TLCD3A, ADAMTS10, TANC2,
SLC30A1, SCYL3, EFHD1, WDFY3, PPP3R1, PARVA, IGF2BP3, BRI3BP, ZNF148, KLF15, KDM3A, CCDC71L, C8orf58, PLAU, LY6E, KCNJ11, GCLC, FBXO10, FBXL5, ERBIN, EFHD2, DPYSL2, ZNF318, NCOA2, HMCES,
SPPL3, FGF2, DTX4, SORBS3, ZYX, ZNF362, RAB11FIP3, LIMD1, KAZN, FNIP2, FAM131B, ERFE, ADCY3, SLC8A1, RBM24, GORASP2, CCN2, TMEM181, SETD1A, NOS1AP, FZD3, DENND5B, ARHGEF11, ANKRD40, SYT14,
FTCDNL1, ARHGDIA, UBXN2A, TCTA, RHOA, DNMBP, VKORC1L1, HNRNPA2B1, CBX3, ILKAP, GSR, MSANTD3, LPIN1, DICER1, ATP11A, ZNF592, USP42, PRKG1, PCBP4, CEBPG, SPTBN4, OTUD1, ZFTA, TWSG1, IGFBP7,
GPR68, GLIPR2, ELL2, DENND4B, TMEM65, PTPRS, PABPN1, ZNF787, USP46, PRKAG2, SLC20A1, PRKAR1B, MEGF11, CTSB, SLC44A1, PLD2, LMBR1, JAM3, IFFO2, WDR53, LDB1, FBXO45, CFAP97, PTGR3, NIPAL2,
ITSN2, TAB2, TTC7A, RIPOR1, PBRM1, MCFD2, GNL3, ELOVL7, UBE2N, MARK2, TECPR2, NDFIP1, FAM8A1, CINP, CDKL1, SUSD6, SLC25A4, SGCB, NME4, CNN3, C3orf80, SGPL1, ODC1, NCKAP1, IGF1R,
ST3GAL2, PTHLH, LYPLA1, KCTD9, CDCA2, CCNE1, SERPINB6, OTULINL, NR2F6, ANKRD6, ST6GALNAC6, PRDM5, GSN, CHST10, CERS2, BCAP29, TDRD7, SEPHS1, SCARB2, MAML1, KMT5B, FAM47E, CHST3, VANGL1, SMYD2,
SEPTIN4, RNF11, PTGFRN, KBTBD2, DGKH, AFDN, TFDP1, PYGO1, PTP4A2, APLP2, PTMS, GARRE1, YPEL2, SCUBE3, KPNA3, THAP12, NHERF2, GVQW3, FAM241A, CCDC126, SCMH1, PPM1A, PACS2, FCHSD2, EFEMP2,
BRF1, RCC2, MYO1E, INPP1, HOXB4, FAIM, NEDD4, KIFC3, IER5, DENND4A, ADAMTSL4, RNPEP, PATZ1, STX7, REST, OSBPL3, GNAI2, DENND1A, ARID4A, TFEB, SNX30, NTN4, LRRC8C, CCDC57, ANKRD28,
CUL1, STOX1, SHOC2, SH3BP4, RAP1A, PTCH1, OBSL1, INPPL1, INHA, HECW2, DBN1, BBIP1, ZNF710, GXYLT1, GTF2I, GCLM, SCD5, MAP3K10, KCTD6, CALHM6, PLXNB1, SMIM19, SLC20A2, RABL6, METAP1,
VPS13D, USP49, SMNDC1, PTBP1, NAB2, DNAJA2, ZNF32, TSC22D1, FNTA, BLMH, USP10, INSR, TXNRD3, SLITRK5, PHLDA3, PACS1, DMTN, CELSR2, ASXL1, TP53BP2, HEG1, MND1, LGALSL, KCNH1, KBTBD11,
CMTM7, ZXDC, TOB1, RNF103, NBL1, EPHB3, TUBB2A, SYNC, MAP2K2, DSE, CHST11, PLEKHO2, NUTM2E, SLC4A4, ERN1, TTC39C, SDC1, NCOR2, CRYBG3, CCNI, ZNF609, WNT4, DAGLA, SEC24B, RAI1
